# carnitine transmembrane transporter activity

Organism: Mus musculus
Source: Gene Ontology annotations
Aspect: molecular function
Evidence codes: IDA direct assay; IEA electronic annotation; IMP mutant phenotype; ISO sequence orthology; ISS sequence or structural similarity

Enables the transfer of carnitine across a membrane. Carnitine is a compound that participates in the transfer of acyl groups across the inner mitochondrial membrane.

Genes annotated directly (5):
- Slc16a9 (solute carrier family 16 (monocarboxylic acid transporters), member 9): enables, ISS; IEA; ISO
- Slc22a21 (solute carrier family 22 (organic cation transporter), member 21): enables, IDA PMID:11010964; IDA PMID:12535646; ISO; IEA
- Slc22a16 (solute carrier family 22 (organic cation transporter), member 16): enables, ISO; ISS
- Slc22a4 (solute carrier family 22 (organic cation transporter), member 4): enables, IDA PMID:11010964; ISO; IEA
- Slc22a5 (solute carrier family 22 (organic cation transporter), member 5): enables, IDA PMID:10454528; IMP (occurs in hepatocyte; occurs in liver) PMID:10498652; IDA PMID:10525100; IDA PMID:11010964; 5 more

Further genes annotated to more specific terms (3):
- Slc22a1 (solute carrier family 22 (organic cation transporter), member 1)
- Slc25a20 (solute carrier family 25 (mitochondrial carnitine/acylcarnitine translocase), member 20)
- Slc6a14 (solute carrier family 6 (neurotransmitter transporter), member 14)

Identifier: GO:0015226
Synonyms: vitamin Bt transporter activity
Parent terms: is a quaternary ammonium group transmembrane transporter activity; is a modified amino acid transmembrane transporter activity
Child terms with annotated genes: carnitine:O-acyl-L-carnitine antiporter activity (1); (R)-carnitine transmembrane transporter activity (4)
